Organism: Homo sapiens
Source: ChEA3 tissue library, skin
Content: genes co-expressed with the factor in samples of this tissue

Co-expressed genes (300):
FASTK SSBP4 BAX TMEM198 TCEA2 GTPBP6 URM1 SLC2A4RG INO80E NSMF ELK1 PSKH1 B4GALT2 MRPL12 TMUB1 MLST8 PRR7 KCTD17 STX10 SZRD1 STARD3 RNF126 MAF1 FAAP100 CSNK1G2
SCAND1 ISOC2 CTDNEP1 MANBAL MAZ ZNF205 WIZ RALY SLC35A4 DGKZ SH2B1 FBXW5 ADISSP TRAF7 COPE YDJC APH1A DUS3L NICOL1 PPP5C SLC25A39 BTBD2 DTX3 DEF8 SORBS3
E2F4 FNDC11 AUP1 ZDHHC1 HSF1 PXMP2 MED24 STK16 TSPAN17 MZT2B USF2 TELO2 CDK16 WASH7P RABL6 PIN1 CALM3 BAD RELL2 AKT1 PEX10 RXRB NUBP2 GNB2 WASH3P
ARHGDIA ATP5F1D TRAPPC1 SLC25A6 CLASRP RHOT2 DDT ZNF358 LAMTOR1 AKT1S1 EIF4A2P2 PTPA TMEM129 RNF167 DDX49 CSK C1orf122 TAB1 EMD ZBTB45 FKBP8 FBXL6 AKT2 RPS6KB2 POLR2E
DCAF15 PTOV1 TSSC4 FAM174C PRELID1 PRR22 PTGES2 CCDC124 GPAA1 RAB1B ZNRD2 RP11-577H5.5 TRABD PPDPF PPP1R14B GTF2H4 SDF2L1 ATAD3A MBD3 GPSM3 ZNF865 ARFIP2 SF3A2 TUSC2 GPR137
POMGNT1 TMEM259 ZNF653 DGCR6L ANAPC2 RPS16 SUMO3 FPGS ACADS TEPSIN RNF40 TAFAZZIN MPDU1 NELFB ARHGAP33 TARBP2 RPS28P7 NEURL4 SELENON SHKBP1 ADAT3 USP21 TMEM250 GET3 RPL29
NAPA NUDT18 MRPL38 REPIN1 TMEM141 LSM7 SNRNP70 FZR1 RPLP1 NUDT8 NELFCD SENP3 ZNF512B TSSK6 DNPH1 CCNO PPP1R16A RPS19BP1 MZT2A SLC25A1 SRM ABHD16B PPP1R12C PHF5A MTCO3P1
EGLN2 ECSIT ARL6IP4 TNIP2 TRMT2A U2AF2 ZNF863P YKT6 FAU ATG4D RAB5C MLLT1 SSNA1 KATNB1 STUB1 SGTA LAMTOR3P1 RPS2P5 RP11-408P14.1 DOHH PCIF1 ZNF787 RPS6KA4 LRRC45 SLC25A11
REXO1 LLGL1 PPP1R35 MTA1 ZNF219 H2AX RPL28 CCDC106 MRPL4 TAF6L MCAT UBE2J2 ERI3 CPA2 USP20 ATF5 POLL NFKBIL1 XAB2 BAK1 ATXN7L3 GFUS ATG4B MIB2 EIF3G
NOC4L ZNF428 INTS15 MAP2K2 RTEL1-TNFRSF6B POLDIP2 STRN4 ST6GALNAC6 MRPS34 STK11 MAPK7 CHMP1A PELI3 E2F1 SDHAF1 LMF2 AC004556.1 TP53I13 ADRM1 WDR18 MRPL37 TMED9 DPH2 CPSF1 NLE1
SHARPIN PFKL CCNQ IZUMO4 SART1 RAB11B POLD2 TMEM94 MRPL41 SCAP CENPB GNL1 TAX1BP3 SLC4A2 HOXC5 MYPOP ZFTRAF1 ZNF837 PIK3R2 MTCO3P40 AC004967.7 SIGMAR1 DDN RTEL1 ZNF777
AKR7A2 ARF5 RPL8 RIN3 GPS1 BTBD6 SLC35H1 VPS4A KLHL22 DYNC2I2 NADK OGFR CIC MADCAM1 PNKP PIGQ EPN1 ABHD17A IRAK1 PCBP4 RANBP3 AGPAT1 RAB11FIP3 GFER CTU2

Transcription factor: ZNF76 (zinc finger protein 76)
